Disease: 46,XY sex reversal 5
Species: Homo sapiens
Database: Alliance of Genome Resources disease annotations
Description: A 46 XY sex reversal characterized by an XY karyotype, phenotypically female genitalia and failure to develop secondary sexual characteristics at puberty including menstruation that has material basis in homozygous or compound heterozygous mutation in the CBX2 gene on chromosome 17q25.3.
Identifier: DOID:0111776
Synonyms: 46,Xy Gonadal Dysgenesis, Complete, Cbx2-Related; 46,XY SEX REVERSAL, CBX2-RELATED; CBX2-RELATED CONDITION; Disorder Of Sex Development, 46,Xy, Cbx2-Related; SRXY5; XY sex reversal, CBX2-related
Parent terms: is a autosomal recessive disease; is a 46,XY complete gonadal dysgenesis
Evidence codes: IAGP association of genotype and phenotype

Associated genes (1):
- CBX2 (chromobox 2): implicated, IAGP
